Organism: Rattus norvegicus
Source: Rat Genome Database disease ontology annotations
Evidence codes: ISO sequence orthology

Genes annotated directly (1):
- Kdelr2 (KDEL endoplasmic reticulum protein retention receptor 2): ISO from OMIM; ISO from ClinVar PMID:25741868

Disease: osteogenesis imperfecta type 21
An osteogenesis imperfecta characterized by multiple fractures that often occur after minor trauma, disproportionate short stature, and scoliosis that has material basis in homozygous or compound heterozygous mutation in KDELR2 on chromosome 7p22.1.
Identifier: DOID:0112201
Synonyms: OI21; osteogenesis imperfecta type XXI
Parent terms: is a autosomal recessive disease; is a osteogenesis imperfecta
